autosomal dominant craniometaphyseal dysplasia
Mus musculus, Alliance of Genome Resources disease annotations

A craniometaphyseal dysplasia that has material basis in heterozygous mutation in the ANKH gene on chromosome 5p15.

Identifier: DOID:0080801
Synonyms: CMDD; CMDJ; CRANIOMETADIAPHYSEAL DYSPLASIA WORMIAN BONE TYPE; craniometaphyseal dysplasia, dominant type; craniometaphyseal dysplasia, Jackson type
Parent terms: is a autosomal dominant disease; is a craniometaphyseal dysplasia
Evidence codes: IEA electronic annotation

Associated genes (1):
- Ank (progressive ankylosis): implicated via orthology, IEA based on ANKH (Hsa)
